# negative regulation of skeletal muscle satellite cell proliferation

Organism: Bos taurus
Source: Gene Ontology annotations
Aspect: biological process
Evidence codes: IEA electronic annotation

Any process that stops, prevents or reduces the frequency, rate or extent of satellite cell proliferation.

Genes annotated directly (2):
- SIX5 (SIX homeobox 5): involved in, IEA
- EPHB1 (EPH receptor B1): involved in, IEA

Identifier: GO:1902723
Synonyms: down regulation of satellite cell proliferation; down-regulation of satellite cell proliferation; downregulation of satellite cell proliferation
Parent terms: is a regulation of skeletal muscle satellite cell proliferation; is a negative regulation of skeletal muscle cell proliferation
Regulates: negatively regulates skeletal muscle satellite cell proliferation
